GO term: glucose-6-phosphate isomerase activity
Species: Pseudomonas aeruginosa PAO1
Database: Gene Ontology annotations
Description: Catalysis of the reaction: alpha-D-glucose 6-phosphate = beta-D-fructose 6-phosphate.
Identifier: GO:0004347
Parent terms: is a intramolecular oxidoreductase activity, interconverting aldoses and ketoses
Aspect: molecular function
Evidence codes: IBA biological aspect of ancestor; IEA electronic annotation

Genes annotated directly (1):
- pgi (glucose-6-phosphate isomerase): enables, IEA; IBA
